Marfan Syndrome
Homo sapiens, Harmonizome dataset DisGeNET Gene-Disease Associations

OMIM mapping confirmed by DO. [SN]. (Human Disease Ontology, DOID_14323)

Link: https://www.disgenet.org/browser/0/1/0/C0024796
Set type: disease
Association: gene-disease associations curated from genetic association studies
Measurement: genetic association by data aggregation from genome-wide association and other genetic association studies

Genes (126):
- SULT1E1 (sulfotransferase family 1E member 1)
- POLDIP2 (DNA polymerase delta interacting protein 2)
- TGFB2 (transforming growth factor beta 2)
- TAGLN (transgelin)
- MAPK1 (mitogen-activated protein kinase 1)
- SPESP1 (sperm equatorial segment protein 1)
- SOD1 (superoxide dismutase 1)
- NOS2 (nitric oxide synthase 2)
- GRAP2 (GRB2 related adaptor protein 2)
- AIMP2 (aminoacyl tRNA synthetase complex interacting multifunctional protein 2)
- BRAF (B-Raf proto-oncogene, serine/threonine kinase)
- MMP13 (matrix metallopeptidase 13)
- SCD (stearoyl-CoA desaturase)
- CDH5 (cadherin 5)
- RNF19A (ring finger protein 19A, RBR E3 ubiquitin protein ligase)
- FADS3 (fatty acid desaturase 3)
- SLC12A3 (solute carrier family 12 member 3)
- EGF (epidermal growth factor)
- AXIN2 (axin 2)
- MUS81 (MUS81 structure-specific endonuclease subunit)
- KCNQ1 (potassium voltage-gated channel subfamily Q member 1)
- MMP12 (matrix metallopeptidase 12)
- TGFB1 (transforming growth factor beta 1)
- CD44 (CD44 molecule (IN blood group))
- VEGFA (vascular endothelial growth factor A)
- P3H2 (prolyl 3-hydroxylase 2)
- MFAP4 (microfibril associated protein 4)
- GPR162 (G protein-coupled receptor 162)
- NOS3 (nitric oxide synthase 3)
- MAP2K7 (mitogen-activated protein kinase kinase 7)
- DECR1 (2,4-dienoyl-CoA reductase 1)
- SIRT1 (sirtuin 1)
- MAPK14 (mitogen-activated protein kinase 14)
- CRP (C-reactive protein)
- LTBP2 (latent transforming growth factor beta binding protein 2)
- MMRN1 (multimerin 1)
- SLN (sarcolipin)
- DCN (decorin)
- TIMP3 (TIMP metallopeptidase inhibitor 3)
- TP53 (tumor protein p53)
- ROS1 (ROS proto-oncogene 1, receptor tyrosine kinase)
- VWF (von Willebrand factor)
- MAPK3 (mitogen-activated protein kinase 3)
- MTHFR (methylenetetrahydrofolate reductase)
- TGFBR1 (transforming growth factor beta receptor 1)
- SLC35A1 (solute carrier family 35 member A1)
- NF1 (neurofibromin 1)
- FXN (frataxin)
- ATM (ATM serine/threonine kinase)
- COX8A (cytochrome c oxidase subunit 8A)
- KLF4 (KLF transcription factor 4)
- TGFB3 (transforming growth factor beta 3)
- MMP2 (matrix metallopeptidase 2)
- TGFBR3 (transforming growth factor beta receptor 3)
- PLXNA2 (plexin A2)
- CNN1 (calponin 1)
- SMAD2 (SMAD family member 2)
- MMP3 (matrix metallopeptidase 3)
- LOC102724560 (cystathionine beta-synthase like)
- ACTB (actin beta)
- ANGPT2 (angiopoietin 2)
- TIMP2 (TIMP metallopeptidase inhibitor 2)
- COL1A1 (collagen type I alpha 1 chain)
- TGFBI (transforming growth factor beta induced)
- COL3A1 (collagen type III alpha 1 chain)
- SOD2 (superoxide dismutase 2)
- FBN2 (fibrillin 2)
- MT-CO2 (mitochondrially encoded cytochrome c oxidase II)
- PPARG (peroxisome proliferator activated receptor gamma)
- COL1A2 (collagen type I alpha 2 chain)
- LAMC1 (laminin subunit gamma 1)
- FBLN5 (fibulin 5)
- SMAD3 (SMAD family member 3)
- AGT (angiotensinogen)
- CSF2 (colony stimulating factor 2)
- ACSM3 (acyl-CoA synthetase medium chain family member 3)
- SGSM3 (small G protein signaling modulator 3)
- THBS1 (thrombospondin 1)
- AHSA1 (activator of HSP90 ATPase activity 1)
- PTGS2 (prostaglandin-endoperoxide synthase 2)
- PKD1 (polycystin 1, transient receptor potential channel interacting)
- NOX4 (NADPH oxidase 4)
- ALOX5 (arachidonate 5-lipoxygenase)
- FBLN2 (fibulin 2)
- CAT (catalase)
- LAMC2 (laminin subunit gamma 2)
- MET (MET proto-oncogene, receptor tyrosine kinase)
- MMP14 (matrix metallopeptidase 14)
- ACTA2 (actin alpha 2, smooth muscle)
- CCN1 (cellular communication network factor 1)
- CLDN6 (claudin 6)
- SPRTN (SprT-like N-terminal domain)
- ADAMTS1 (ADAM metallopeptidase with thrombospondin type 1 motif 1)
- CD34 (CD34 molecule)
- COL2A1 (collagen type II alpha 1 chain)
- BGLAP (bone gamma-carboxyglutamate protein)
- AGTR1 (angiotensin II receptor type 1)
- DCBLD2 (discoidin, CUB and LCCL domain containing 2)
- VPS51 (VPS51 subunit of GARP complex)
- RBM8A (RNA binding motif protein 8A)
- ADAMTSL4 (ADAMTS like 4)
- VCAN (versican)
- ELN (elastin)
- CD109 (CD109 molecule)
- EPHB2 (EPH receptor B2)
- SLC33A1 (solute carrier family 33 member 1)
- CASZ1 (castor zinc finger 1)
- FBN1 (fibrillin 1)
- SIGLEC7 (sialic acid binding Ig like lectin 7)
- TNF (tumor necrosis factor)
- CBS (cystathionine beta-synthase)
- NOTCH3 (notch receptor 3)
- TRPV1 (transient receptor potential cation channel subfamily V member 1)
- REN (renin)
- CRK (CRK proto-oncogene, adaptor protein)
- MMP9 (matrix metallopeptidase 9)
- FBN3 (fibrillin 3)
- LRP1 (LDL receptor related protein 1)
- TGFBR2 (transforming growth factor beta receptor 2)
- SUMF2 (sulfatase modifying factor 2)
- NOTCH1 (notch receptor 1)
- GAL3ST1 (galactose-3-O-sulfotransferase 1)
- MYBPC3 (myosin binding protein C3)
- MFAP1 (microfibril associated protein 1)
- LOX (lysyl oxidase)
- SLC3A1 (solute carrier family 3 member 1)
